Gene list: BIOCARTA_FCER1_PATHWAY
Species: Mus musculus
Database: MSigDB 2026.2.Mm, BioCarta pathways
Description: Fc Epsilon Receptor I Signaling in Mast Cells. The Fc Epsilon Receptor 1 signaling pathway in mast cells uses multiple core signal path to achieve its necessary ends. Through the BTK protein and PKC Mast cells are able to degranulate, through the PKC and MAPK paths the cells are able to alter cytokine expression and arachidonic acid release.

Members (38):
- Shc1 (src homology 2 domain-containing transforming protein C1)
- Plcg1 (phospholipase C, gamma 1)
- Lyn (Lyn proto-oncogene, Src family tyrosine kinase)
- Pik3r1 (phosphoinositide-3-kinase regulatory subunit 1)
- Map3k1 (mitogen-activated protein kinase kinase kinase 1)
- Elk1 (ETS transcription factor ELK1)
- Calm3 (calmodulin 3)
- Fos (Fos proto-oncogene, AP-1 transcription factor subunit)
- Nfatc2 (nuclear factor of activated T cells, cytoplasmic, calcineurin dependent 2)
- Pak2 (p21 (RAC1) activated kinase 2)
- Fcer1a (Fc receptor, IgE, high affinity I, alpha polypeptide)
- Pik3ca (phosphatidylinositol-4,5-bisphosphate 3-kinase catalytic subunit alpha)
- Map2k4 (mitogen-activated protein kinase kinase 4)
- Hras (Hras proto-oncogene, GTPase)
- Vav1 (vav guanine nucleotide exchange factor 1)
- Nfatc3 (nuclear factor of activated T cells, cytoplasmic, calcineurin dependent 3)
- Ppp3cc (protein phosphatase 3, catalytic subunit, gamma isoform)
- Jun (Jun proto-oncogene, AP-1 transcription factor subunit)
- Ppp3cb (protein phosphatase 3, catalytic subunit, beta isoform)
- Fcer1g (Fc receptor, IgE, high affinity I, gamma polypeptide)
- Map2k7 (mitogen-activated protein kinase kinase 7)
- Btk (Bruton agammaglobulinemia tyrosine kinase)
- Map2k1 (mitogen-activated protein kinase kinase 1)
- Nfatc4 (nuclear factor of activated T cells, cytoplasmic, calcineurin dependent 4)
- Raf1 (Raf1 proto-oncogene, serine/threonine kinase)
- Pik3cg (phosphatidylinositol-4,5-bisphosphate 3-kinase catalytic subunit gamma)
- Syk (spleen tyrosine kinase)
- Mapk8 (mitogen-activated protein kinase 8)
- Nfatc1 (nuclear factor of activated T cells, cytoplasmic, calcineurin dependent 1)
- Pla2g4a (phospholipase A2, group IVA (cytosolic, calcium-dependent))
- Calm1 (calmodulin 1)
- Grb2 (growth factor receptor bound protein 2)
- Ppp3ca (protein phosphatase 3, catalytic subunit, alpha isoform)
- Ms4a2 (membrane-spanning 4-domains, subfamily A, member 2)
- Prkcb (protein kinase C, beta)
- Mapk1 (mitogen-activated protein kinase 1)
- Sos1 (SOS Ras/Rac guanine nucleotide exchange factor 1)
- Mapk3 (mitogen-activated protein kinase 3)
